Relations of Homo sapiens NVL in curated interaction databases, through Pathway Commons

NVL interacts with ABT1 (BioGRID) [PMID 33961781]; ADARB1 (BioGRID) [PMID 33961781, 34133714]; AKR7L (BioGRID) [PMID 33961781]; ANLN (BioGRID) [PMID 31586073]; ANOS1 (BioGRID) [PMID 33961781]; APOBEC3C (BioGRID) [PMID 33961781]; AR (BioGRID) [PMID 32814769]; ATP5PD (BioGRID) [PMID 35271311]; ATXN1 (IntAct) [PMID 32814053]; BRD4 (BioGRID) [PMID 30554943, 32416067]; CCDC137 (BioGRID) [PMID 33961781]; CCDC140 (BioGRID) [PMID 33961781]; CCNF (BioGRID) [PMID 33729478]; CDX1 (BioGRID) [PMID 33961781]; CEP164 (IntAct/BioGRID) [PMID 26638075]; CEP19 (IntAct/BioGRID) [PMID 26638075]; CFTR (IntAct) [PMID 36012204]; CHMP4B (BioGRID) [PMID 31586073]; CHMP4C (BioGRID) [PMID 31586073]; CIC (BioGRID) [PMID 29844126]; CIT (BioGRID) [PMID 31586073]; CLCN2 (IntAct/BioGRID) [PMID 26496610]; CRMP1 (IntAct/BioGRID/HPRD) [PMID 16169070]; CUL3 (IntAct/BioGRID) [PMID 21145461]; CUL9 (BioGRID) [PMID 33961781].
NVL interacts with DCAF13 (BioGRID) [PMID 29499938]; DCTN1 (IntAct) [PMID 32814053]; DDRGK1 (BioGRID) [PMID 32807901]; DDX21 (BioGRID) [PMID 33961781]; DDX23 (BioGRID) [PMID 34079125]; DGCR8 (IntAct/BioGRID) [PMID 28514442, 33961781]; DNAJC17 (BioGRID) [PMID 33957083]; DNAJC9 (BioGRID) [PMID 33957083]; DR1 (IntAct) [PMID 32814053]; ECT2 (BioGRID) [PMID 31586073]; ESR2 (BioGRID) [PMID 29509190]; EXOSC10 (BioGRID) [PMID 29395067]; EXOSC2 (BioGRID) [PMID 33961781]; FBXO7 (BioGRID) [PMID 27503909]; FGF8 (IntAct/BioGRID) [PMID 28514442, 33961781]; GATA4 (BioGRID) [PMID 35182466]; GPATCH4 (IntAct/BioGRID) [PMID 28514442, 33961781]; GTF2B (IntAct) [PMID 32814053]; GTF3C3 (IntAct) [PMID 32814053]; H1-6 (BioGRID) [PMID 33961781]; H2BC10 (BioGRID) [PMID 34079125]; H2BC4 (BioGRID) [PMID 34079125]; H2BC6 (BioGRID) [PMID 34079125]; H2BC7 (BioGRID) [PMID 34079125]; H2BC8 (BioGRID) [PMID 34079125].
NVL interacts with H3-3A (BioGRID) [PMID 36089195]; H3-3B (BioGRID) [PMID 36089195]; HNF4A (BIND) [PMID 14988562]; HNRNPU (IntAct/BioGRID) [PMID 26496610]; HSPB1 (IntAct/BioGRID) [PMID 25277244, 32814053]; HTRA2 (IntAct) [PMID 32814053]; IFI16 (IntAct/BioGRID) [PMID 25665578, 25693804, 31665637]; ILF2 (BioGRID) [PMID 26186194]; ILF3 (BioGRID) [PMID 33961781]; KIF14 (BioGRID) [PMID 31586073]; KIF1B (IntAct) [PMID 32814053]; KIF20A (BioGRID) [PMID 31586073]; KIF21A (IntAct/BioGRID) [PMID 26496610]; KIF23 (BioGRID) [PMID 31586073]; LINC00839 (BioGRID) [PMID 30631154]; LYAR (BioGRID) [PMID 33961781]; MAGEB10 (BioGRID) [PMID 33961781]; MAGEB2 (BioGRID) [PMID 33961781]; MAK16 (IntAct/BioGRID) [PMID 28514442, 33961781]; MECP2 (IntAct/BioGRID) [PMID 28514442, 33961781]; MEN1 (BioGRID) [PMID 35850772]; MKI67 (IntAct/BioGRID) [PMID 26949251]; MNDA (IntAct/BioGRID) [PMID 25665578]; MOV10 (BioGRID) [PMID 22658674]; MPHOSPH6 (BioGRID) [PMID 33961781].
NVL interacts with MYC (BioGRID) [PMID 30415952, 35013218]; NDUFV2 (IntAct/BioGRID) [PMID 32814053, 35271311]; NF2 (IntAct) [PMID 32814053]; NFX1 (BioGRID) [PMID 31059266]; NIFK (BioGRID) [PMID 34079125]; NOP2 (BioGRID) [PMID 33961781]; NOS3 (IntAct) [PMID 32814053]; NPM1 (IntAct/BioGRID) [PMID 26186194, 26496610, 28514442, 33961781]; NPM3 (BioGRID) [PMID 33961781]; NUPR1 (BioGRID) [PMID 32780723]; OSGEP (IntAct/BioGRID) [PMID 21900206]; PARP1 (BioGRID) [PMID 34079125, 35013556]; PER2 (IntAct) [PMID 26496610]; PES1 (IntAct/BioGRID) [PMID 28514442, 33961781]; PHF10 (BioGRID) [PMID 35271311]; PLEKHA4 (BioGRID) [PMID 31091453]; PLEKHO1 (IntAct/BioGRID) [PMID 28514442, 33961781]; PMPCB (BioGRID) [PMID 35271311]; PNMA8A (BioGRID) [PMID 33961781]; PNPT1 (BioGRID) [PMID 35271311]; POLR1G (BioGRID) [PMID 34079125]; POLR2E (BioGRID) [PMID 35271311]; PPAN (IntAct/BioGRID) [PMID 28514442, 33961781]; PRC1 (BioGRID) [PMID 31586073]; PRKRA (BioGRID) [PMID 33961781].
NVL interacts with PRPH (IntAct) [PMID 32814053]; PRPS1 (IntAct) [PMID 32814053]; PRR11 (IntAct/BioGRID) [PMID 26186194, 28514442, 33961781]; PURG (BioGRID) [PMID 33961781]; PYHIN1 (BioGRID) [PMID 28077445]; RARA (BioGRID) [PMID 26186194, 26496610, 28514442, 33961781]; RBM34 (IntAct/BioGRID) [PMID 28514442, 33961781]; RBM4 (IntAct/BioGRID) [PMID 28514442, 33961781]; RHOA (IntAct/BioGRID) [PMID 26496610]; RNF11 (IntAct) [PMID 32814053]; RNF4 (IntAct/BioGRID) [PMID 32296183]; RPL10 (IntAct/BioGRID) [PMID 26496610]; RPL11 (BioGRID) [PMID 33961781]; RPL13A (BioGRID) [PMID 33961781]; RPL14 (BioGRID) [PMID 26186194]; RPL15 (BioGRID) [PMID 33961781]; RPL17 (BioGRID) [PMID 33961781]; RPL18 (BioGRID) [PMID 33961781]; RPL22 (BioGRID) [PMID 33961781]; RPL23A (BioGRID) [PMID 33961781]; RPL23AP32 (BioGRID) [PMID 33961781]; RPL26L1 (BioGRID) [PMID 33961781]; RPL28 (BioGRID) [PMID 33961781]; RPL3 (BioGRID) [PMID 33961781]; RPL31 (BioGRID) [PMID 34079125].
NVL interacts with RPL36 (BioGRID) [PMID 33961781]; RPL4 (BioGRID) [PMID 33961781]; RPL5 (HPRD) [PMID 15469983]; RPL7A (BioGRID) [PMID 33961781]; RPLP0 (BioGRID) [PMID 33961781]; RPS14 (BioGRID) [PMID 33961781]; RPS24 (BioGRID) [PMID 34079125]; RPS6 (IntAct/BioGRID) [PMID 29568061, 33961781, 34079125]; RRP8 (IntAct/BioGRID) [PMID 28514442, 33961781]; SIRT6 (BioGRID) [PMID 34244565]; SIRT7 (BioGRID) [PMID 22586326]; SNCA (IntAct) [PMID 32814053]; SRP14 (BioGRID) [PMID 33961781]; SRPK3 (BioGRID) [PMID 33961781]; SRSF6 (BioGRID) [PMID 33961781]; STAU1 (BioGRID) [PMID 33961781]; TARDBP (IntAct) [PMID 32814053]; TIPARP (BioGRID) [PMID 35439318]; TRIM67 (BioGRID) [PMID 36215168]; TTF2 (IntAct/BioGRID) [PMID 12927788]; UBA1 (IntAct/BioGRID) [PMID 26496610]; UBE2I (IntAct/BioGRID) [PMID 21516116, 34133714]; UCHL1 (IntAct) [PMID 32814053]; UFL1 (BioGRID) [PMID 32807901]; VRK1 (BioGRID) [PMID 28927264].
NVL interacts with WDR46 (BioGRID) [PMID 33961781]; WFS1 (IntAct) [PMID 32814053]; XRCC6 (BioGRID) [PMID 30585729]; ZBTB47 (BioGRID) [PMID 33961781]; ZNF330 (BioGRID) [PMID 34079125]; ZNF467 (BioGRID) [PMID 33961781]; ZNF48 (BioGRID) [PMID 33961781]; ZNF512 (IntAct/BioGRID) [PMID 28514442, 33961781]; ZNF71 (IntAct/BioGRID) [PMID 28514442, 33961781].